SMAD4 (SMAD family member 4)
Homo sapiens, ChEA3 tissue library, hematopoietic

Content: genes co-expressed with the factor in samples of this tissue

Co-expressed genes (300):
HCG4P11, PPP1R26P1, RP11-386D6.3, FAM220A, RP5-1049N15.2, AC005351.1, SLC35D2, MEP1AP4, SF3B1, RP11-274J2.1, RP11-482L11.1, FAM220BP, MAGI3, WDFY2, RP13-104F24.3, TRIM39, FAM220CP, RP11-359P18.7, RPSAP64, CBX5P1, PGGT1B, TEDC2, TRBV7-1, RP11-91P24.3, NR1H2,
LCN6, RELL1, PLAGL2, RP11-263C24.3, GOLGA2P6, NBPF4, RP11-460N11.2, RP11-110I1.5, BTBD7, TRBV3-2, ZC3H7A, ZNF355P, AC009506.2, OR1I1, RP11-129O7.2, YBX1P4, VMA21, SELENOO, CELF6, HSPA8P15, BOLA3P3, HRC, HID1, MRPS17, GLDN,
SPATA2P1, SACK1E, RP11-972P1.8, AMOT, UHMK1, ATG3, STK38L, LCN10, SLURP1, ATP6V0E1P1, TMEM70, TAOK1, RP1-107N3.1, POFUT1, BACC1, POLG2, RAD9A, IGLL3P, MRTFB, DCK, SLU7, PHACTR1, HAUS1, VSNL1, SMG1P1,
AOX3P, APBB1IP, PM20D2, PAGE2B, H4C8, PSMG3, GALNT17, HINT2, SNRK, HACE1, CYP21A2, NDUFA3P3, RPS20P33, RP13-347D8.1, SRP72P1, BTBD18, ZNF121, CREBL2, TREX2, LNPEP, NBPF6, UBA7, HSPE1P14, DIPK1A, RPS2P44,
ASB18, AC098826.4, YTHDC1, FOXRED1, TRAPPC14, FEM1A, RP11-57G22.1, NLRP5, TBC1D28, NOL7, CD69, RP11-390P2.2, MAP3K3, AC022182.2, RGL3, AGMO, SPINT2, BAZ2B, PDS5B, ST6GALNAC6, ENTPD4, NOC3L, SHANK3, RP11-507D14.4, TAS2R19,
RP11-136B18.1, CD9, CSTL1, TRBJ2-4, OAZ2, NEK10, RP11-1109M24.13, NOM1, NASP, DDX10P1, RP11-255B23.1, CTB-102L5.4, TRBV3-1, KDM5A, DERL1, ADM2, GPATCH2L, CAPN13, GNAI3, AKAP8L, C10orf90, LUZP1, FRA10AC1, RPL30P15, RP5-1041C10.3,
AC009977.1, TAPT1, B3GALT5, RNF103, CCDC149, TMPRSS11B, NEK7, APOC1P1, CTD-2576F9.1, MEF2A, KATNIP, MEIG1, A2ML1, RP11-157L3.11, AGMAT, MMD, PMAIP1, CACFD1, RP11-526D8.11, ZBTB24, TXNL1, BTBD7P2, MANSC4, MMP24OS, HAUS1P1,
CCL25, KMT2C, KPNA3, CCDC162P, CTD-2192J16.24, FAM81B, TINAGL1, B3GALT4, DYNC1I1, KPNA1, TAF1, PPFIBP1, TMEM238, KCNK10, RP11-175P13.3, DNMT3A, VPS36, AC255361.1, ADCY4, IL11, PCMTD2, NT5C3B, PKN2, CDK13, GRAMD2A,
HNRNPU, BTG3, HLTF, NXT1, TPRXL, GPATCH1, CH507-9B2.4, EPHA3, OR10V3P, SULT2A1, ZBTB8OSP1, MYEF2, LHFPL5, RP11-146N23.1, PRKCI, VGLL4, KARS1P1, APOA2, OLA1P2, NME1P1, PTAR1, RP11-553D4.2, SLC44A2, SYNC, RB1CC1,
TMEM168, RP11-298A10.1, FBXL17, ZNF789, CAPN7, EP400, RPS20P32, STT3B, AC000041.8, IRGM, CD46, AKR1B10P2, RP11-380G5.3, OFD1, PRRT3, CDK4P1, SCLT1, APOL3, RP11-314N13.10, RP3-370M22.8, TTC23L, PRRC2C, FBXO43, BP-21201H5.1, EIF3FP3,
EXOC5P1, SPIRE2, RP11-449L13.2, CDH12, CCDC174, PRPF3, B3GALT6, LLNLF-176F2.1, OTUD4, RP11-1081L13.5, RP11-537I16.2, RP11-34P13.16, ANKRD22, N4BP2L1, OSBPL11, NKRF, RP11-95J11.1, MARCHF6, LRIG1, LPAR6, KIAA1614, AC027682.1, EXOSC6, FAM76A, C1QTNF3-AMACR,
ATP9A, TFAP4, WASHC4, WNK1, CTC-287O8.1, B3GNT6, TXNDC11, FYTTD1, FAN1, RPS26P35, UFD1, REXO1, RP11-566F5.1, RP11-454P7.1, LZTS2, COA7, OR10J4, SMG1P4, MTND4P30, NPIPA1, FOXRED2, FBXW12, SEMA4D, RP11-820K3.3, ETNPPL
